Organism: Homo sapiens
Source: miEAA, miRPathDB GO Molecular function mature

microRNAs (5):
- hsa-miR-125a-5p
- hsa-miR-140-5p
- hsa-miR-145-5p
- hsa-miR-22-3p
- hsa-miR-675-5p

microRNA set: NAD-dependent histone deacetylase activity (H3-K14 specific)
